membrane depolarization during bundle of His cell action potential
Sus scrofa, Gene Ontology annotations

The process in which bundle of His cardiac muscle cell membrane potential changes in the depolarizing direction from the negative resting potential towards the positive membrane potential that will be the peak of the action potential.

Identifier: GO:0086048
Synonyms: membrane depolarization during bundle of His cardiac muscle cell action potential
Parent terms: is a membrane depolarization during cardiac muscle cell action potential; part of bundle of His cell action potential
Aspect: biological process
Evidence codes: IEA electronic annotation

Genes annotated directly (2):
- TRPM4 (transient receptor potential cation channel subfamily M member 4): involved in, IEA
- CACNA2D1 (calcium voltage-gated channel auxiliary subunit alpha2delta 1): involved in, IEA
